ciliary dyskinesia, primary, 41
Homo sapiens, GenCC gene-disease validity submissions

Identifier: MONDO:0032757

Genes (1):
- GAS2L2 (growth arrest specific 2 like 2): limited (autosomal recessive, Ambry Genetics); moderate (autosomal recessive, ClinGen) PMID:12584248 PMID:23994616; strong (autosomal recessive, G2P) PMID:30665704; moderate (autosomal recessive, PanelApp Australia) PMID:30665704; 1 more
